# Mesomelic dysplasia-digital anomalies-intellectual disability syndrome

Organism: Homo sapiens
Source: Orphanet rare diseases and associated genes

A rare multiple congenital anomalies/dysmorphic syndrome characterized by developmental delay and intellectual disability, epileptic encephalopathy, horseshoe or hypoplastic kidney, failure to thrive, hypertrichosis of the limbs and respiratory problems (including apnea, multicompartmental respiratory disease, intermittent hyperventilation) along with mesomelic dysplasia (Nievergelt/Savarirayan type). Dysmorphic facial features may include microcephaly, synophrys, large nose with prominent nasal tip and low hanging columella, protruding ears, smooth/short philtrum, wide mouth with square upper lip, widely spaced teeth and micrognathia. Strabismus, myopia, cortical visual impairment and hearing loss can also be present.

Associated genes (1):
- AFF3 (ALF transcription elongation factor 3): disease-causing germline mutation(s), PMID:33961779

Identifier: ORPHA:632603
Parent terms: is a Mesomelic and rhizo-mesomelic dysplasia; is a Multiple congenital anomalies/dysmorphic syndrome-intellectual disability; is a Genetic multiple congenital anomalies/dysmorphic syndrome-intellectual disability
